Organism: Canis lupus familiaris
Source: miRDB v6.0
Method: targets predicted by MirTarget, scored from 50 to 100; a score above 80 is most likely real

Predicted targets, score 80 to 90 (262):
AASDHPPT, ABCA5, ABHD18, ADCYAP1, AFTPH, AHR, ALDH6A1, ANAPC1, ANGPTL3, ANKRD17, ANKRD28, ANKRD34B, ANKRD39, ANO4, APPBP2, ARFGEF3, ARL6IP5, ARVCF, AZIN1, B3GALT1, BCAP29, BCDIN3D, BDP1, BICC1, BLTP3B,
C1GALT1, C21H11orf58, C33H3orf38, C3AR1, C8H14orf39, CAMTA1, CARF, CBL, CCR8, CDH19, CEP76, CHMP1B, CHRM5, CILK1, CKAP2, CNTN3, COPB1, COX11, COX18, CPEB4, CRISPLD1, CTBS, CYCS, CYYR1, DDX3X,
DDX6, DERL1, DMAC1, DUSP10, DYRK2, ECM2, EDEM3, EED, EEF2KMT, EGLN1, ELF1, ELF2, ELL2, ELOC, ERCC6, ERMN, ERO1A, ERO1B, ESCO2, FAM13C, FAM149B1, FAM241A, FGF13, FKRP, FMR1,
FRMPD4, FTSJ1, FZD3, GALNT13, GJB6, GNS, GOSR1, GPATCH11, GPR146, GPR22, GSK3B, HERC2, HMGN3, HOOK1, HOXC10, IBTK, IFT88, IGFBP7, IGSF10, IGSF11, IL2, IL6ST, INTS7, ITGA1, JAK2,
KALRN, KAT6A, KCNT2, KCTD5, KDM1B, KIFAP3, KLF11, KLF5, KLHDC1, KLRG1, KPNA4, KTN1, LAMTOR3, LIG4, LMLN, LOC102156679, LOC102157134, LOC106558999, LOC479708, LOC489516, LOC611536, LOC611915, LRFN5, LRP1B, LRRC4,
LRRC7, MAP3K2, MIER3, MOB1A, MRFAP1, MSN, MTFR1, MTX3, NAB2, NFAT5, NHSL1, NIPAL3, NKAIN3, NLN, NOVA1, NPAS4, NUS1, OLFM3, PAG1, PAICS, PAN2, PAN3, PDE10A, PDIA4, PHF20,
PHKB, PITPNA, PLGRKT, PLSCR4, PLXDC2, PPP4R1, PRICKLE2, PRKCI, PRSS35, PTGDR, PTPRC, PUM2, PUS7L, PZP2, QNG1, QTRT2, RAB11FIP5, RAB23, RC3H2, RECQL, REDIC1, RELL1, RFX3, RFX7, ROBO2,
RPS6KA6, RSL24D1, RTKN2, RUFY2, SAFB2, SCAF11, SEPTIN10, SEPTIN2, SERPINI1, SGK1, SH3PXD2A, SIM1, SLC16A1, SLC20A2, SLC25A16, SLC25A33, SLC39A8, SLC66A3, SLC9A7, SLK, SLMAP, SMIM15, SNTB1, SNX16, SNX31,
SORL1, SPIN4, STAM, STAP1, STRN3, STX16, STX7, SYCP2, SYT16, SYT4, TAF1, TARBP1, TCEAL8, TFAP2B, THAP1, TIMMDC1, TMED5, TMEM106B, TMEM65, TRAM1, TRAPPC3L, TRMT10A, TRMT5, TSNAX, TTF2,
TULP3, TWF1, UBA6, UBL3, UEVLD, UFM1, UGT8, UNC5D, UPF3B, USP16, USP25, USP3, VAMP7, VGLL3, VPS26A, VSTM2A, WASF3, WASHC4, XPO4, YBX3, ZBTB41, ZC3H7B, ZFP36L1, ZFP36L2, ZFP91,
ZMYM2, ZMYND11, ZNF146, ZNF24, ZNF287, ZNF34, ZNF404, ZNF510, ZNF652, ZNF711, ZNF770, ZYG11B

Predicted targets, score 90 to 100 (166):
NUFIP2, KIF16B, ITGB8, ZNF507, LRP6, PDGFRA, ATP6V0A2, DCAF10, KLHL32, TMX3, ZNF800, STEAP2, PIGW, WDR33, JRKL, SREK1, PLA2G12B, SLC30A5, CHIC2, KANK1, DNAJC25, ELAVL2, ELOVL5, CXADR, SLC33A1,
DYNAP, JMJD1C, CHIC1, FSD1L, CADM2, HOMER1, YTHDF3, ZNF662, TMX1, SRSF1, CGGBP1, SNX3, PRPS2, MGAT2, KLF6, RBM27, KDM2A, GABPB2, IRX2, CLIC4, TVP23B, CDH12, RAB3GAP2, TMEM33, SPIRE1,
FOXN2, C11H5orf24, LRRC8C, NEXMIF, RBM8A, PTAR1, GHITM, PCGF6, TMEM236, UBA3, ZNF367, LOX, SGIP1, VCPIP1, DCAF1, EXOC5, PSMD12, ATP8A1, UGT3A1, THSD1, HERPUD2, NUDT12, TFEC, SP4, JAM3,
COL3A1, NBEAL1, NRARP, DNAJC13, SLTM, HIPK1, NIPSNAP2, SCAI, KCNH7, CPSF2, STXBP5, TP63, SERINC5, BAIAP2L1, HDX, ABCB10, HNRNPR, ARIH1, ASH1L, FAM169A, ASPN, SGMS1, RAB27B, LRP2BP, OSBPL8,
CC2D1B, RO60, POLR1F, ACNAT, MZT1, RIMOC1, SLC71A2, MEIOC, AKAP6, MAGT1, TOPORS, GPM6A, PAFAH1B1, SCAMP1, ANKS1B, FNIP2, PRPF39, USF3, RNF6, PAQR5, MBNL1, LIN54, HYCC2, UBE2W, HAUS3,
DSC1, CLCN3, DR1, LACTB2, ZDHHC15, PPARG, RNF38, NUP107, TENT5A, IPO7, RANBP3L, DMXL1, SUV39H2, MGAT4C, TET2, IKZF2, ANKLE2, TMEM41B, GPR183, NUP58, IQUB, SAMTOR, TIAL1, SEMA3C, NKTR,
CARNMT1, IRAG2, ANTXR2, CCP110, P4HA1, MEGF10, LRRC2, TM9SF1, TMF1, SLF2, TTLL7, TMEM170B, DDX46, PARP8, APPL1, TEAD1

Transcript models since retired from RefSeq, score 80 or more (828):
XM_014110762, XM_014107537, XM_014108913, XM_014109953, XM_014115532, XM_539151, XM_014107151, XM_014122778, XM_014121701, XM_537065, XM_005616792, XM_014115597, XM_005637123, XM_014114854, XM_005617189, XM_005638189, XM_005638758, XM_014111880, XM_014110269, XM_005631412, XM_005623432, XM_861130, XM_014122601, XM_005639190, XM_005634098,
XM_536491, XM_014114905, XM_850141, XM_005628750, XM_005637119, XM_005634583, XM_014122072, XM_014106389, XM_014119019, XM_014109378, XM_005639888, XM_014120210, XM_005639159, XM_014112812, XM_014115889, XM_014117397, XM_005635396, XM_014108140, XM_005621968, XM_005628121, XM_014118123, XM_005632250, XM_535893, XM_005626810, XM_005632294,
XM_005628224, XM_005637122, XM_005634581, XM_014113695, XM_005639911, XM_014110679, XM_547289, XM_005626812, XM_014118027, XM_014117724, XM_014122073, XM_534592, XM_014117797, XM_014121144, XM_005638474, XM_014119018, XM_014116665, XM_014110807, XM_014110257, XM_014115665, XM_014121362, XM_014120204, XM_014112116, XM_005637533, XM_005626685,
XM_014109957, XM_014110805, XM_014113109, XM_005631787, XM_005617191, XM_014117758, XM_005639225, XM_014115480, XM_005627478, XM_014110767, XM_005629950, XM_014121043, XM_005638498, XM_005619390, XM_014118259, XM_005630168, XM_014113107, XM_005631785, XM_005638069, XM_014107144, XM_005617097, XM_005630379, XM_003433553, XM_005623431, XM_014120141,
XM_014109360, XM_014117861, XM_014114536, XM_014115581, XM_014115139, XM_005627037, XM_005617113, XM_014112849, XM_005639578, XM_843366, XM_014111091, XM_005636576, XM_005634579, XM_014119139, XM_014113312, XM_005625598, XM_014119630, XM_005638074, XM_014117998, XM_014120466, XM_003432525, XM_014121401, XM_014115199, XM_014114535, XM_003432014,
XM_014119639, XM_014108662, XM_861280, XM_014108596, XM_540397, XM_014117768, XM_005626123, XM_014115009, XM_005617190, XM_005627663, XM_014122788, XM_005629807, XM_014120137, XM_005621304, XM_005641880, XM_014118788, XM_005617187, XM_014115138, XM_531667, XM_014115481, XM_005618310, XM_005615585, XM_014121512, XM_014117864, XM_005629948,
XM_005633362, XM_003432034, XM_014120202, XM_014107672, XM_005627570, XM_014107538, XM_014111041, XM_014108938, XM_005621972, XM_014107145, XM_014118118, XM_005618202, XM_547339, XM_005638071, XM_014110654, XM_005639444, XM_005628988, XM_014118210, XM_014107148, XM_014117219, XM_014122580, XM_014114906, XM_014109892, XM_014112764, XM_005630630,
XM_005615908, XM_014120199, XM_014115140, XM_005640173, XM_005641308, XM_014115336, XM_014111089, XM_005618168, XM_005630115, XM_014113258, XM_005633682, XM_014112828, XM_005640182, XM_014121145, XM_005615917, XM_014120146, XM_005638767, XM_014122603, XM_014115533, XM_005616787, XM_014122074, XM_014112814, XM_005639580, XM_005615845, XM_014121509,
XM_014111090, XM_005632014, XM_014119421, XM_005634340, XM_545827, XM_005621952, XM_014119612, XM_005631784, XM_534777, XM_014115888, XM_005618309, XM_014118665, XM_005624820, XM_005634227, XM_005634585, XM_014117117, XM_005636640, XM_005637120, XM_014108790, XM_549165, XM_005615890, XM_535270, XM_014119420, XM_005628749, XM_005634136,
XM_014110120, XM_014122066, XM_014113692, XM_014112829, XM_014112351, XM_014121405, XM_014110059, XM_014117068, XM_014112395, XM_005629945, XM_014121404, XM_014106642, XM_005626816, XM_014118837, XM_850887, XM_014110142, XM_014117395, XM_014121143, XM_005620210, XM_014122581, XM_014113689, XM_014108270, XM_014111739, XM_848323, XM_014115955,
XM_005630629, XM_014119017, XM_005635784, XM_005615452, XM_005618311, XM_014119573, XM_543801, XM_005629792, XM_005641117, XM_014117732, XM_005627569, XM_005634577, XM_005638070, XM_014109703, XM_014112248, XM_005621971, XM_005640174, XM_005625597, XM_014110766, XM_014108462, XM_014118509, XM_014107399, XM_005634045, XM_014120144, XM_850280,
XM_014108786, XM_014112222, XM_014113891, XM_014120213, XM_014119426, XM_005623203, XM_014117692, XM_014110221, XM_014113099, XM_005636951, XM_014122587, XM_014115714, XM_005619549, XM_534280, XM_014108745, XM_005636639, XM_014111917, XM_014113261, XM_005616790, XM_005637186, XM_005622909, XM_014113158, XM_014120231, XM_003435501, XM_014115137,
XM_005615996, XM_005619526, XM_005634586, XM_014115835, XM_014115879, XM_014110007, XM_014119579, XM_005620211, XM_005628775, XM_005639829, XM_014110806, XM_014114902, XM_014113698, XM_014112120, XM_847331, XM_014106503, XM_014121224, XM_014121361, XM_005630631, XM_005627992, XM_014112765, XM_014109733, XM_014121366, XM_005625596, XM_850778,
XM_014107539, XM_014117860, XM_014113721, XM_005635616, XM_005622910, XM_003433561, XM_014106405, XM_005621404, XM_014107400, XM_014108625, XM_014111326, XM_005617188, XM_014117859, XM_014107434, XM_005636641, XM_014118763, XM_005623362, XM_534599, XM_014118028, XM_005628994, XM_014120139, XM_014109736, XM_014110803, XM_845216, XM_014115029,
XM_547300, XM_005615815, XM_005629946, XM_005628841, XM_005640991, XM_005618308, XM_014111878, XM_005634333, XM_014115892, XM_005636716, XM_005629953, XM_850079, XM_005621107, XM_005639579, XM_005623427, XM_014118903, XM_014110768, XM_005621786, XM_014109973, XM_005621403, XM_005615814, XM_014119424, XM_005629384, XM_014109582, XM_005629949,
XM_014122068, XM_014109202, XM_005636120, XM_014111879, XM_014106537, XM_005637629, XM_543764, XM_014108623, XM_014111039, XM_014110653, XM_014106348, XM_005641542, XM_005617096, XM_014107673, XM_005626172, XM_014107674, XM_005635613, XM_005628839, XM_014118786, XM_005637198, XM_005625451, XM_535503, XM_856322, XM_014106730, XM_005634546,
XM_005616477, XM_014118119, XM_005615566, XM_005630378, XM_005627912, XM_005628756, XM_005626815, XM_005626679, XM_014108912, XM_005628300, XM_545481, XM_005629202, XM_014109958, XM_014106646, XM_005627571, XM_014119301, XM_849133, XM_005634584, XM_005623470, XM_014113112, XM_005627035, XM_005626811, XM_014121146, XM_014122602, XM_535985,
XM_005628842, XM_014120140, XM_005627039, XM_003434127, XM_014117671, XM_003433555, XM_005621401, XM_014117104, XM_003639531, XM_014121360, XM_014122762, XM_005626687, XM_014122604, XM_005629180, XM_014110123, XM_005623386, XM_005629210, XM_005628995, XM_005634318, XM_005617116, XM_014112848, XM_014108268, XM_014106710, XM_014120209, XM_005631761,
XM_014112800, XM_005615897, XM_538022, XM_005637124, XM_014119153, XM_005629954, XM_005636638, XM_014118759, XM_005634582, XM_005641310, XM_014110770, XM_005634096, XM_014119419, XM_005618044, XM_005615900, XM_014118760, XM_014117832, XM_005621399, XM_848173, XM_005617482, XM_005617404, XM_014110121, XM_014106856, XM_005636710, XM_005640387,
XM_005627910, XM_014114904, XM_537442, XM_014116492, XM_005627018, XM_537573, XM_005637483, XM_014120138, XM_005623429, XM_005635617, XM_005620767, XM_014106702, XM_014119298, XM_005635783, XM_014120145, XM_005640180, XM_005615911, XM_005616479, XM_005633366, XM_005634339, XM_014122058, XM_005623430, XM_014107146, XM_005640271, XM_014108463,
XM_014106538, XM_014106396, XM_014122062, XM_014110433, XM_005620888, XM_005622911, XM_014114857, XM_014117642, XM_014110784, XM_014113690, XM_014121510, XM_005629169, XM_005631962, XM_536184, XM_014112283, XM_005629955, XM_014120909, XM_852262, XM_533013, XM_014118161, XM_005621302, XM_014121516, XM_005632060, XM_005619467, XM_005620197,
XM_005634095, XM_849712, XM_014107149, XM_005629168, XM_014120203, XM_014119631, XM_014110808, XM_014114852, XM_014120200, XM_014115617, XM_014117392, XM_850263, XM_014109413, XM_005629934, XM_014115836, XM_005637263, XM_005640179, XM_005635399, XM_014122014, XM_014118165, XM_014109376, XM_005627476, XM_005615498, XM_005620768, XM_014119283,
XM_005618203, XM_014117218, XM_849368, XM_005635564, XM_014110006, XM_014108267, XM_014114592, XM_005633743, XM_005618306, XM_534308, XM_014121284, XM_014113688, XM_537455, XM_014120625, XM_014111884, XM_014122420, XM_014120207, XM_005624991, XM_544246, XM_014118156, XM_014114901, XM_005641507, XM_005632011, XM_014120201, XM_014122059,
XM_535479, XM_014116442, XM_014114855, XM_014117761, XM_005635615, XM_005620084, XM_014113687, XM_014118162, XM_005636712, XM_014111851, XM_014110867, XM_014113893, XM_543825, XM_005616785, XM_014108595, XM_005641311, XM_005635222, XM_005618042, XM_005638737, XM_005620209, XM_005628606, XM_005639235, XM_014122063, XM_005628123, XM_014109308,
XM_005633285, XM_014117767, XM_005615663, XM_005639222, XM_014120212, XM_014109734, XM_005618166, XM_005622263, XM_005641309, XM_014119423, XM_005639519, XM_014115338, XM_014118122, XM_005632012, XM_005634301, XM_014120142, XM_014121702, XM_014106390, XM_014111942, XM_534828, XM_014111877, XM_005616784, XM_014108550, XM_014111882, XM_014112763,
XM_538557, XM_014109050, XM_005639504, XM_544702, XM_005636664, XM_014106711, XM_005628562, XM_014117154, XM_005627660, XM_005627034, XM_005640388, XM_005637052, XM_005621966, XM_014121223, XM_005615385, XM_014108718, XM_005626529, XM_014119576, XM_014106735, XM_005639576, XM_014119572, XM_003434643, XM_542756, XM_843252, XM_014121365,
XM_005637126, XM_014122586, XM_005639830, XM_005629808, XM_014112349, XM_014110761, XM_005615894, XM_014113096, XM_014111327, XM_005631782, XM_014107540, XM_014110769, XM_014110809, XM_014106504, XM_005627842, XM_005634320, XM_014106394, XM_014109033, XM_005623718, XM_014121364, XM_014110764, XM_005634332, XM_005636577, XM_545551, XM_014120619,
XM_014120208, XM_005636119, XM_005632013, XM_005616789, XM_014106546, XM_014113156, XM_005641312, XM_014111087, XM_005640615, XM_005630949, XM_005634319, XM_536035, XM_014108309, XM_014108269, XM_005629260, XM_014122065, XM_856188, XM_014109374, XM_005627911, XM_014121402, XM_005623428, XM_014113895, XM_005633736, XM_014119734, XM_014110122,
XM_014111883, XM_005629951, XM_005634287, XM_547086, XM_005618307, XM_014120566, XM_014117898, XM_014111857, XM_005621402, XM_005616786, XM_005637005, XM_005616788, XM_014121222, XM_014110804, XM_014113718, XM_005627019, XM_852470, XM_859168, XM_005629956, XM_014109955, XM_014113691, XM_005639577, XM_005622125, XM_014119422, XM_014113092,
XM_005621495, XM_005630435, XM_005629952, XM_535497, XM_843875, XM_005615893, XM_014112223, XM_848443, XM_005626681, XM_014120214, XM_005639233, XM_014110141, XM_014109035, XM_532230, XM_014108583, XM_014119297, XM_014108464, XM_005625450, XM_014115895, XM_005615912, XM_005639312, XM_005620083, XM_014106768, XM_005640027, XM_014114856,
XM_005621021, XM_005640176, XM_014108794, XM_850072, XM_539128, XM_005622295, XM_005631742, XM_014117884, XM_014117396, XM_005634334, XM_014121142, XM_014112894, XM_005615565, XM_014115890, XM_005630377, XM_005615913, XM_005628226, XM_014106401, XM_014110143, XM_005618865, XM_014121403, XM_005641407, XM_014122434, XM_014119425, XM_014109735,
XM_014118897, XM_005628752, XM_535673, XM_014112817, XM_014117153, XM_005635224, XM_005638494, XM_005635395, XM_005639516, XM_005618167, XM_005641118, XM_014119140, XM_014122067, XM_014120088, XM_005621492, XM_014110270, XM_014120206, XM_014113373, XM_014106757, XM_014108701, XM_005621305, XM_014119231, XM_014119628, XM_014111856, XM_005621970,
XM_014109166, XM_014119284, XM_014115054, XM_005635221, XM_005622059, XM_532173, XM_014120205, XM_537186, XM_014106499, XM_005629173, XM_005638448, XM_005627659, XM_014113157, XM_005629947, XM_005621969, XM_014107705, XM_005637125, XM_014118164, XM_005637532, XM_014117750, XM_005617095, XM_014120211, XM_014122060, XM_846985, XM_014117575,
XM_005639910, XM_014107411, XM_005630632

microRNA: cfa-miR-8838
